LINC01827
Homo sapiens, Enrichr library lncHUB lncRNA Co-Expression

Set type: genes whose expression correlates most with the named gene across public RNA-seq samples
Resource: https://amp.pharm.mssm.edu/lnchub/

Genes (100):
- ACACB (acetyl-CoA carboxylase beta)
- BDH2 (3-hydroxybutyrate dehydrogenase 2)
- BTNL9 (butyrophilin like 9)
- C1orf162 (chromosome 1 open reading frame 162)
- CAMK1 (calcium/calmodulin dependent protein kinase I)
- CAVIN2 (caveolae associated protein 2)
- CCDC13 (coiled-coil domain containing 13)
- CCDC28A (coiled-coil domain containing 28A)
- CD300LF (CD300 molecule like family member f)
- CD36 (CD36 molecule (CD36 blood group))
- CD68 (CD68 molecule)
- CD69 (CD69 molecule)
- CELA1 (chymotrypsin like elastase 1)
- CHIT1 (chitinase 1)
- CLEC9A (C-type lectin domain containing 9A)
- CLIC2 (CLIC family member 2)
- COL24A1 (collagen type XXIV alpha 1 chain)
- COX14 (cytochrome c oxidase assembly factor COX14)
- CPVL (carboxypeptidase vitellogenic like)
- CTAG1B (cancer/testis antigen 1B)
- CXCL12 (C-X-C motif chemokine ligand 12)
- DNTT (DNA nucleotidylexotransferase)
- DOK2 (docking protein 2)
- DUSP22 (dual specificity phosphatase 22)
- EBF2 (EBF transcription factor 2)
- EBF3 (EBF transcription factor 3)
- EIF4EBP3 (eukaryotic translation initiation factor 4E binding protein 3)
- ESAM (endothelial cell adhesion molecule)
- EXOC1L (exocyst complex component 1 like)
- FLT3 (fms related receptor tyrosine kinase 3)
- FZD4 (frizzled class receptor 4)
- GABARAP (GABA type A receptor-associated protein)
- GFRAL (GDNF family receptor alpha like)
- GIMAP1 (GTPase, IMAP family member 1)
- GIPR (gastric inhibitory polypeptide receptor)
- GPIHBP1 (glycosylphosphatidylinositol anchored high density lipoprotein binding protein 1)
- GPX4 (glutathione peroxidase 4)
- HCST (hematopoietic cell signal transducer)
- HLA-DMA (major histocompatibility complex, class II, DM alpha)
- HLA-DPA1 (major histocompatibility complex, class II, DP alpha 1)
- HLA-DPB1 (major histocompatibility complex, class II, DP beta 1)
- HLA-DQB1 (major histocompatibility complex, class II, DQ beta 1)
- ICAM2 (intercellular adhesion molecule 2)
- IFI30 (IFI30 lysosomal thiol reductase)
- IGSF6 (immunoglobulin superfamily member 6)
- IRGM (immunity related GTPase M)
- KANK3 (KN motif and ankyrin repeat domains 3)
- LBX1 (ladybird homeobox 1)
- LIPA (lipase A, lysosomal acid type)
- LPL (lipoprotein lipase)
- LST1 (leukocyte specific transcript 1)
- LY86 (lymphocyte antigen 86)
- MARCHF2 (membrane associated ring-CH-type finger 2)
- MARCO (macrophage receptor with collagenous structure)
- MCEMP1 (mast cell expressed membrane protein 1)
- MED11 (mediator complex subunit 11)
- MGST3 (microsomal glutathione S-transferase 3)
- MPV17 (mitochondrial inner membrane protein MPV17)
- MSANTD1 (Myb/SANT DNA binding domain containing 1)
- MSR1 (macrophage scavenger receptor 1)
- MYH15 (myosin heavy chain 15)
- NDUFB2 (NADH:ubiquinone oxidoreductase subunit B2)
- NPC2 (NPC intracellular cholesterol transporter 2)
- NXNL1 (nucleoredoxin like 1)
- OGG1 (8-oxoguanine DNA glycosylase)
- OR1E1 (olfactory receptor family 1 subfamily E member 1)
- OR3A1 (olfactory receptor family 3 subfamily A member 1)
- OR3A2 (olfactory receptor family 3 subfamily A member 2)
- OSCAR (osteoclast associated Ig-like receptor)
- OTOS (otospiralin)
- PFDN5 (prefoldin subunit 5)
- PILRA (paired immunoglobin like type 2 receptor alpha)
- PKD2L1 (polycystin 2 like 1, transient receptor potential cation channel)
- PLA2G15 (phospholipase A2 group XV)
- PPM1M (protein phosphatase, Mg2+/Mn2+ dependent 1M)
- PRND (prion like protein doppel)
- PTX3 (pentraxin 3)
- RBP7 (retinol binding protein 7)
- RILP (Rab interacting lysosomal protein)
- RNASEK-C17orf49 (RNASEK-C17orf49 readthrough)
- SCRN2 (secernin 2)
- SH3PXD2A (SH3 and PX domains 2A)
- SLC17A8 (solute carrier family 17 member 8)
- SPAG7 (sperm associated antigen 7)
- SPATA22 (spermatogenesis associated 22)
- SPI1 (Spi-1 proto-oncogene)
- STRADB (STE20 related adaptor beta)
- THEMIS2 (thymocyte selection associated family member 2)
- TK2 (thymidine kinase 2)
- TMEM233 (transmembrane protein 233)
- TMEM243 (transmembrane protein 243)
- TNFSF12 (TNF superfamily member 12)
- TNFSF12-TNFSF13 (TNFSF12-TNFSF13 readthrough)
- TNFSF13 (TNF superfamily member 13)
- TNN (tenascin N)
- TREM2 (triggering receptor expressed on myeloid cells 2)
- TSPAN4 (tetraspanin 4)
- TYROBP (transmembrane immune signaling adaptor TYROBP)
- UROD (uroporphyrinogen decarboxylase)
- ZBTB46 (zinc finger and BTB domain containing 46)
